# target-directed miRNA degradation

Organism: Homo sapiens
Source: Gene Ontology annotations
Aspect: biological process
Evidence codes: IBA biological aspect of ancestor; IEA electronic annotation; IMP mutant phenotype

The process in which a miRNA is targeted for degradation by a non-coding RNA or mRNA. The binding of an RNA to a target miRNA within a RISC complex results in either ubiquitin-mediated degradation of AGO protein or the displacement of the 3' end of the miRNA, exposing it to nucleases.

Genes annotated directly (5):
- ELOB (elongin B): involved in, IMP PMID:33184237; IBA
- ELOC (elongin C): involved in, IMP PMID:33184237
- OIP5-AS1 (OIP5 antisense RNA 1): involved in, IMP PMID:33184237
- TENT2 (terminal nucleotidyltransferase 2): involved in, IEA
- ZSWIM8 (zinc finger SWIM-type containing 8): involved in, IMP PMID:33184237

Identifier: GO:0140958
Synonyms: target-directed microRNA degradation; TDMD
Parent terms: is a miRNA catabolic process; is a post-transcriptional gene silencing; is a negative regulation of miRNA-mediated gene silencing
